Organism: Drosophila melanogaster
Source: singleCellBase
Tissue: Gut

Markers, PMID 31915294 (2):
AstA, pros

Markers, PMID 31915294 (2):
NPF pros

Markers, PMID 31915294 (2):
- AstC (Allatostatin C)
- pros (prospero)

Cell type: Enteroendocrine cells, Gut
Subtypes: AstA-EE; NPF-EE; AstC-EE
Papers: A cell atlas of the adult Drosophila midgut
